Mafk (Maf bZIP transcription factor K)
Mus musculus, DoRothEA

Confidence scale: A (highest, curated) to E (lowest, predicted from motifs or co-expression)

Confidence C, positive mode of regulation (50):
- Ablim3 (actin binding LIM protein family, member 3)
- Adgrl2 (adhesion G protein-coupled receptor L2)
- Arhgef3 (Rho guanine nucleotide exchange factor 3)
- Bach2 (BTB and CNC homology, basic leucine zipper transcription factor 2)
- Cacna1d (calcium channel, voltage-dependent, L type, alpha 1D subunit)
- Ccdc150 (coiled-coil domain containing 150)
- Cdk14 (cyclin dependent kinase 14)
- Cep112 (centrosomal protein 112)
- Chd2 (chromodomain helicase DNA binding protein 2)
- Clip4 (CAP-GLY domain containing linker protein family, member 4)
- Cpne4 (copine IV)
- Creb5 (cAMP responsive element binding protein 5)
- Ctif (CBP80/20-dependent translation initiation factor)
- Daam1 (dishevelled associated activator of morphogenesis 1)
- Dab2ip (disabled 2 interacting protein)
- Dclk2 (doublecortin-like kinase 2)
- Dlg2 (discs large MAGUK scaffold protein 2)
- Dpp10 (dipeptidylpeptidase 10)
- Dst (dystonin)
- Egln3 (egl-9 family hypoxia-inducible factor 3)
- Eif4g3 (eukaryotic translation initiation factor 4 gamma, 3)
- Ergic1 (endoplasmic reticulum-golgi intermediate compartment 1)
- Flnb (filamin, beta)
- Fmn1 (formin 1)
- Foxk1 (forkhead box K1)
- Gna12 (guanine nucleotide binding protein, alpha 12)
- Igf1r (insulin-like growth factor I receptor)
- Lrp1b (low density lipoprotein-related protein 1B)
- Mtcl1 (microtubule crosslinking factor 1)
- Mycbp2 (MYC binding protein 2, E3 ubiquitin protein ligase)
- Nqo1 (NAD(P)H dehydrogenase, quinone 1)
- Pde4d (phosphodiesterase 4D, cAMP specific)
- Phldb2 (pleckstrin homology like domain, family B, member 2)
- Ppp2r2b (protein phosphatase 2, regulatory subunit B, beta)
- Rabgap1l (RAB GTPase activating protein 1-like)
- Rapgef1 (Rap guanine nucleotide exchange factor (GEF) 1)
- Rgs3 (regulator of G-protein signaling 3)
- Samd4 (sterile alpha motif domain containing 4)
- Scn8a (sodium channel, voltage-gated, type VIII, alpha)
- Sec14l1 (SEC14-like lipid binding 1)
- Sik3 (SIK family kinase 3)
- Sipa1l2 (signal-induced proliferation-associated 1 like 2)
- Slc8a1 (solute carrier family 8 (sodium/calcium exchanger), member 1)
- Smad3 (SMAD family member 3)
- Syne1 (spectrin repeat containing, nuclear envelope 1)
- Tbc1d14 (TBC1 domain family, member 14)
- Tiam2 (T cell lymphoma invasion and metastasis 2)
- Tjp2 (tight junction protein 2)
- Tns3 (tensin 3)
- Zbtb20 (zinc finger and BTB domain containing 20)
